Pattern recognition receptor NOD1 (NOD1)
Therapeutic Target Database, literature-reported target

Gene: NOD1
Synonyms: Nucleotide-binding oligomerization domain-containing protein 1; Caspase recruitment domain-containing protein 4; CARD4
Function: Induces NF-kappa-B activity via RIPK2 and IKK-gamma. Confers responsiveness to intracellular bacterial lipopolysaccharides (LPS). Forms an intracellular sensing system along with ARHGEF2 for the detection of microbial effectors during cell invasion by pathogens. Required for RHOA and RIPK2 dependent NF-kappa-B signaling pathway activation upon S. flexneri cell invasion. Involved not only in sensing peptidoglycan (PGN)-derived muropeptides but also in the activation of NF-kappa-B by Shigella effector proteins IpgB2 and OspB. Recruits NLRP10 to the cell membrane following bacterial infection. Enhances caspase-9-mediated apoptosis.

Drugs by highest clinical status
Investigative: meso-DAP (agonist)
